Set: aldehyde dehydrogenase (NAD+) activity
Species: Homo sapiens
Database: Harmonizome dataset GO Molecular Function Annotations 2025
Link: http://amigo.geneontology.org/amigo/term/GO:0004029
Set type: molecular function
Association: gene-molecular function associations from curated gene annotations
Measurement: association by literature curation

Genes (17):
ALDH9A1, ADH5, ALDH7A1, ADH7, ALDH1A3, ALDH3B2, ALDH2, ALDH1L2, ALDH1L1, ALDH3A1, ALDH3A2, ALDH4A1, ALDH1B1, ALDH1A1, ALDH3B1, ALDH16A1, ALDH1A2
